# regulation of postsynapse organization

Organism: Homo sapiens
Source: Gene Ontology annotations
Aspect: biological process
Evidence codes: IBA biological aspect of ancestor; IDA direct assay; IEA electronic annotation; IMP mutant phenotype

Any process that modulates the physical form of a postsynapse.

Genes annotated directly (8):
- ABHD17B (abhydrolase domain containing 17B, depalmitoylase): involved in, IBA; IEA
- ABHD17C (abhydrolase domain containing 17C, depalmitoylase): involved in, IBA; IEA
- WNT5A (Wnt family member 5A): involved in, IDA (occurs in glutamatergic synapse; occurs in hippocampal formation) PMID:27402827; IMP (occurs in glutamatergic synapse; occurs in hippocampal formation) PMID:27402827
- ARHGAP22 (Rho GTPase activating protein 22): involved in, IDA (occurs in glutamatergic synapse; occurs in hippocampal formation) PMID:21926414; IMP (occurs in glutamatergic synapse; occurs in hippocampal formation) PMID:21926414; IBA
- CDKL5 (cyclin dependent kinase like 5): involved in, IDA (occurs in glutamatergic synapse; occurs in cerebral cortex) PMID:22922712; IDA (occurs in glutamatergic synapse; occurs in hippocampal formation) PMID:22922712; IMP (occurs in glutamatergic synapse; occurs in cerebral cortex) PMID:22922712; IMP (occurs in glutamatergic synapse; occurs in hippocampal formation) PMID:22922712
- TANC1 (tetratricopeptide repeat, ankyrin repeat and coiled-coil containing 1): involved in, IBA
- ABHD17A (abhydrolase domain containing 17A, depalmitoylase): involved in, IBA; IEA
- IL1RAPL1 (interleukin 1 receptor accessory protein like 1): involved in, IDA (occurs in glutamatergic synapse; occurs in hippocampal formation) PMID:21926414; IMP (occurs in glutamatergic synapse; occurs in hippocampal formation) PMID:21926414

Genes annotated directly: involved in, IEA (23):
- ADAM10 (ADAM metallopeptidase domain 10)
- AKT1 (AKT serine/threonine kinase 1)
- ARF4 (ARF GTPase 4)
- BAIAP2 (BAR/IMD domain containing adaptor protein 2)
- CDC42 (cell division cycle 42)
- DACT1 (dishevelled binding antagonist of beta catenin 1)
- DISC1 (DISC1 scaffold protein)
- DVL1 (dishevelled segment polarity protein 1)
- EPHA7 (EPH receptor A7)
- GHRL (ghrelin and obestatin prepropeptide)
- GHSR (growth hormone secretagogue receptor)
- GRID1 (glutamate ionotropic receptor delta type subunit 1)
- ITSN1 (intersectin 1)
- LRFN2 (leucine rich repeat and fibronectin type III domain containing 2)
- NRP2 (neuropilin 2)
- PAFAH1B1 (platelet activating factor acetylhydrolase 1b regulatory subunit 1)
- PLPPR4 (phospholipid phosphatase related 4)
- PSEN1 (presenilin 1)
- RPS6KA5 (ribosomal protein S6 kinase A5)
- SEMA3F (semaphorin 3F)
- VPS35 (VPS35 retromer complex component)
- WASL (WASP like actin nucleation promoting factor)
- WNT7A (Wnt family member 7A)

Further genes annotated to more specific terms (112):
- CDK5R1 (cyclin dependent kinase 5 regulatory subunit 1)
- RTN4R (reticulon 4 receptor)
- FAM107A (family with sequence similarity 107 member A)
- IL1RAP (interleukin 1 receptor accessory protein)
- ZDHHC15 (zDHHC palmitoyltransferase 15)
- INS (insulin)
- ABI3 (ABI family member 3)
- PTPN1 (protein tyrosine phosphatase non-receptor type 1)
- UBE2M (ubiquitin conjugating enzyme E2 M)
- HOMER1 (homer scaffold protein 1)
- CAPRIN2 (caprin family member 2)
- DOCK10 (dedicator of cytokinesis 10)
- CASKIN1 (CASK interacting protein 1)
- DBN1 (drebrin 1)
- TRIM47 (tripartite motif containing 47)
- SMAD3 (SMAD family member 3)
- PTPRS (protein tyrosine phosphatase receptor type S)
- EPHA4 (EPH receptor A4)
- ZDHHC8 (zDHHC palmitoyltransferase 8)
- PRNP (prion protein (Kanno blood group))
- DTNBP1 (dystrobrevin binding protein 1)
- APP (amyloid beta precursor protein)
- SLC30A1 (solute carrier family 30 member 1)
- GRIN2B (glutamate ionotropic receptor NMDA type subunit 2B)
- RHOG (ras homolog family member G)
- CARMIL3 (capping protein regulator and myosin 1 linker 3)
- GPRASP3 (G protein-coupled receptor associated sorting protein family member 3)
- DOCK1 (dedicator of cytokinesis 1)
- CFL1 (cofilin 1)
- LATS1 (large tumor suppressor kinase 1)
- LRP4 (LDL receptor related protein 4)
- PRICKLE2 (prickle planar cell polarity protein 2)
- DHX36 (DEAH-box helicase 36)
- LRFN1 (leucine rich repeat and fibronectin type III domain containing 1)
- SIGMAR1 (sigma receptor chaperone 1)
- GRID2 (glutamate ionotropic receptor delta type subunit 2)
- ZNF804A (zinc finger protein 804A)
- FYN (FYN proto-oncogene, Src family tyrosine kinase)
- NEURL1 (neuralized E3 ubiquitin protein ligase 1)
- PUM2 (pumilio RNA binding family member 2)
- CRIPT (CXXC repeat containing interactor of PDZ3 domain)
- GRIN3A (glutamate ionotropic receptor NMDA type subunit 3A)
- KIF1A (kinesin family member 1A)
- PTPRD (protein tyrosine phosphatase receptor type D)
- ARC (activity regulated cytoskeleton associated protein)
- SHANK3 (SH3 and multiple ankyrin repeat domains 3)
- ABI2 (abl interactor 2)
- EEF2K (eukaryotic elongation factor 2 kinase)
- LILRB2 (leukocyte immunoglobulin like receptor B2)
- ARHGAP33 (Rho GTPase activating protein 33)
- NEDD9 (neural precursor cell expressed, developmentally down-regulated 9)
- CUX2 (cut like homeobox 2)
- SIPA1L1 (signal induced proliferation associated 1 like 1)
- RELN (reelin)
- HTR4 (5-hydroxytryptamine receptor 4)
- MAP1B (microtubule associated protein 1B)
- STAU2 (staufen double-stranded RNA binding protein 2)
- CDK5 (cyclin dependent kinase 5)
- S1PR2 (sphingosine-1-phosphate receptor 2)
- CPEB3 (cytoplasmic polyadenylation element binding protein 3)
- ARHGAP44 (Rho GTPase activating protein 44)
- ARHGEF15 (Rho guanine nucleotide exchange factor 15)
- CAPRIN1 (cell cycle associated protein 1)
- CRMP1 (collapsin response mediator protein 1)
- GNA13 (G protein subunit alpha 13)
- CBLN1 (cerebellin 1 precursor)
- SYNDIG1 (synapse differentiation inducing 1)
- MAPRE3 (microtubule associated protein RP/EB family member 3)
- NUMBL (NUMB like endocytic adaptor protein)
- PDLIM5 (PDZ and LIM domain 5)
- LRP8 (LDL receptor related protein 8)
- PRICKLE1 (prickle planar cell polarity protein 1)
- ASIC2 (acid sensing ion channel subunit 2)
- NECTIN3 (nectin cell adhesion molecule 3)
- NAE1 (NEDD8 activating enzyme E1 subunit 1)
- RTN4 (reticulon 4)
- CAMK2B (calcium/calmodulin dependent protein kinase II beta)
- CDH2 (cadherin 2)
- MARK1 (microtubule affinity regulating kinase 1)
- PPFIA2 (PPFI scaffold protein A2)
- LZTS1 (leucine zipper tumor suppressor 1)
- ZMYND8 (zinc finger MYND-type containing 8)
- NGEF (neuronal guanine nucleotide exchange factor)
- APOE (apolipoprotein E)
- LRRTM2 (leucine rich repeat transmembrane neuronal 2)
- EFNA1 (ephrin A1)
- PPP1R9B (protein phosphatase 1 regulatory subunit 9B)
- DOCK4 (dedicator of cytokinesis 4)
- SLC12A5 (solute carrier family 12 member 5)
- SEMA4C (semaphorin 4C)
- RAC3 (Rac family small GTPase 3)
- FCGR2B (Fc gamma receptor IIb)
- UBE3B (ubiquitin protein ligase E3B)
- LRRK2 (leucine rich repeat kinase 2)
- EPHB2 (EPH receptor B2)
- NLGN1 (neuroligin 1)
- PTK2B (protein tyrosine kinase 2 beta)
- LRFN4 (leucine rich repeat and fibronectin type III domain containing 4)
- ARHGAP32 (Rho GTPase activating protein 32)
- GRM5 (glutamate metabotropic receptor 5)
- CYFIP2 (cytoplasmic FMR1 interacting protein 2)
- RAC1 (Rac family small GTPase 1)
- MIR30B (microRNA 30b)
- NCKIPSD (NCK interacting protein with SH3 domain)
- LZTS3 (leucine zipper tumor suppressor family member 3)
- LRRC4B (leucine rich repeat containing 4B)
- SENP1 (SUMO specific peptidase 1)
- TANC2 (tetratricopeptide repeat, ankyrin repeat and coiled-coil containing 2)
- ASIC1 (acid sensing ion channel subunit 1)
- NEDD8 (NEDD8 ubiquitin like modifier)
- SRCIN1 (SRC kinase signaling inhibitor 1)
- IQSEC2 (IQ motif and Sec7 domain ArfGEF 2)

Identifier: GO:0099175
Synonyms: regulation of postsynapse organisation; regulation of postsynapse structure
Parent terms: is a regulation of synapse organization
Regulates: regulates postsynapse organization
Child terms with annotated genes: regulation of dendritic spine morphogenesis (44); regulation of postsynapse assembly (44); regulation of dendritic spine maintenance (16); regulation of postsynaptic density organization (21)
